PD241917
Homo sapiens, Probes & Drugs

Targets (4):
- DYRK1A (dual specificity tyrosine phosphorylation regulated kinase 1A): biochemical pActivity 6.31
- IRAK4 (interleukin 1 receptor associated kinase 4): biochemical pActivity 5.55
- RAB9A (RAB9A, member RAS oncogene family): biochemical pActivity 5.55
- NPC1 (NPC intracellular cholesterol transporter 1): biochemical pActivity 5.55
